Organism: Homo sapiens
Source: ChEA3 tissue library, hematopoietic
Content: genes co-expressed with the factor in samples of this tissue

Co-expressed genes (300):
PPEF2, PLCG2, NRSN1, RIMBP3C, H1-4, WDR74, H2AC21, H1-3, SACK1A, PLLP, H4C11, H2AC7, H3C7, RP11-239C9.1, H1-5, H2AC20, RP11-629O1.3, ARF1P2, H2AC13, H2BC4, H2AC8, MARCKSL1P1, H2BC5, H3C12, H1-2,
H4C4, H2BC18, H3C11, H4C6, H2AC4, H2BC10, H2AC18, H3C15, H3C14, AC124914.3, H4C13, H3C2, UBE2V2P4, H3C8, RP1-34B20.21, H2BC17, RP11-466H18.1, RP11-17E4.1, RP11-666F17.2, H2BC11, ZFHX3, H2BC9, RP11-767L7.2, H3C1, RP11-691F15.1,
AP000769.1, FNDC3B, H2AC15, H2AC12, CDHR5, EIF1AXP2, TRPC4, GLRX5, H2BC3, KRT16, ATP8B4, H3C3, HSPB2, H2AC6, LIF, NGF, H3C10, H4C14, CDR1, KRT8P46, H2BC6, RP11-568G11.5, H2AC11, EVA1A, RP11-136F16.2,
H2BC21, RP3-522J7.5, RP11-132G19.3, H2BC13, PICALM, ACTA2, H3C13, NDUFB4P6, RP11-506H20.2, ATG12P2, RFLNA, CDCA4P4, TAGLN, RP11-81B10.2, R3HDM2P1, CHSY3, VPS13C, H1-6, AC004231.7, SULF1, RP11-174F8.1, H2AC17, MTCO3P19, ATP11B, TNFRSF12A,
CTD-3222D19.2, H2BC12L, MACF1, IFNWP19, TMEM47, ZNF460, H4C1, INHBA, HMGB3P21, UBR4, LYPD1, RP11-677N16.1, BOK, RP11-123C21.3, SMG1P1, DYRK1A, SP8, H2AC14, PCNX1, MAN1A1, RPL26, H2BC7, SELE, JPH2, PPP1R3C,
CALD1, AIG1P1, FREY1, KRT34, RP5-879K22.1, PDE3B, RPS24, ELN, RPEP1, RP11-575G13.2, FEZF2, PTX3, EXTL1, CHMP4BP1, RXFP4, OLFML3, H2BC15, RPL17, TSLP, DMXL2, MTRNR2L11, RAB23, FRMD6, AHNAK, CAP2,
H4C8, FLNA, CCDC71L, KRTAP1-1, AHR, SUCNR1, EIF4B, DOCK2, PTAR1, RGS4, H4C2, RIMBP3, TPM1, ITPRID2, EIF4A1, RNF152P1, LOX, ARFGEF2, H2AC16, H4C9, NKX2-3, RPL23AP42, OPCML, KLC1, GNA15,
MEDAG, LXN, CFAP77, TSNAX-DISC1, SH3BP5L, TRA2B, KRT33B, HSPB7, CCDC85A, CDC42EP5, CSPG4P11, RTEL1P1, TXNIP, PTCH2, KCNMA1, CPD, FIGNL2, ESYT2, RP11-84A14.6, RP11-618I10.4, RP11-397P13.6, PHRF1, GNG12, RP11-958N24.1, NRG1,
SPTB, DNM1P47, MICAL2, RPL4, DKK3, CD6, RP1-315G1.1, TAS2R41, ITPR2, NEK7, DDI1, RASD2, CLIC4, H2BC12, AC121251.1, PHB2, DDAH1, FAP, AE000661.36, RPS17, CLTC, H2BC27P, SMG1P3, CHPF2, AP004290.1,
RP11-451F14.1, NUFIP2, CHST11, ARSJ, NBAS, HDLBP, RP1-169K13.3, WASH5P, MBNL1, KLF13, RP11-294L11.1, FAM204CP, LMOD1, EPB41, BDNF, C11orf87, SDC4, SPTA1, SIAE, TEAD1, SMCHD1, DYNC1H1, H2BC8, ZDHHC20, RP11-272L13.4,
H1-10, UBQLN1, FSTL3, SNX7, SMG1, RPL32, TRIO, C8orf48, PREX1, VEGFA, OGFR, RPL35, IGHD3-16, TMEM14EP, MFGE8, MTMR10, MAMDC4, FOXC1, RP11-274B21.1, CERS6, HSPB8, SNRPFP4, GATA5, GOLGA2, TMED7,
MTCO2P29, LINGO3, PEA15, OR11M1P, COL4A1, IGHD3-10, MTA2, FAM180A, EPAS1, ARHGEF2, CDK6, TNFRSF11B, TRBVB, FIBIN, RP11-270F18.2, HERC1, WDFY3, TFRC, ATP2B1, TRIP12, CLPB, WDR81, C5orf46, SHISAL1, TMSB10

Transcription factor: ZNF354B (zinc finger protein 354B)
